Gene set: hl60
Species: Homo sapiens
Database: Harmonizome dataset HPA Cell Line Gene Expression Profiles
Description: Human acute myeloid leukemia established from the peripheral blood of a 35-year-old woman with acute myeloid leukemia (AML FAB M2) in 1976. (BRENDA Tissue and Enzyme Source Ontology, BTO_0000738)
Set type: cell line
Association: gene-cell line associations by differential expression of gene across cell lines
Measurement: gene expression by RNA-seq

High expression (997):
TOMM22, NUP50, DIS3, ROCK1, LDHAL6A, REPS1, ZMAT2, DRG1, ABCB10, SAMM50, GPR183, PRR14L, SMCHD1, ZNF236, NLRC4, CALR, LLPH, SNRPD3, MYCBP2, TXNRD3, BCLAF1, NEK4, HMGXB4, NUCB2, TRAPPC8,
LARP7, PIBF1, ZNF146, DEPDC5, BORA, EIF4ENIF1, SERPINE3, ADSL, SEH1L, SRP72, ZNF407, GTF2H3, DHX16, BOD1L1, SPRYD7, IMPACT, USP14, BMS1, WAPL, NOP9, MZT1, MIEF1, TPH1, TAF1L, RNF24,
XRCC6, KRR1, CWC22, MIS18BP1, TTC5, L3MBTL2, APEX1, VTA1, SLC71A3P, ELP2, TUBGCP3, ZNF33A, GRAMD4, SRRD, MYCBP, PEX3, EP300, RPL17, ABHD13, METAP1, ABRAXAS2, SETX, ISY1, AFG3L2, RPL6,
DNAJC11, UGGT1, RBM26, MRPL3, PYURF, TFDP1, YWHAH, LTV1, DLEU2L, CAT, ZBTB2, PITPNB, RPGR, SMIM12, SF3A1, NXT2, IER3IP1, TXNL1, VRK1, METTL5, SHPRH, ATP5F1A, USF3, RALBP1, SF3A3,
RBBP8, GPATCH1, HMGN2, SMU1, ZNHIT6, CNTRL, OTUD4, ADAT2, ELAC1, HSPA4L, CHD8, POLDIP3, PPP1R27, PTGR3, RIF1, RNF138, EIF3D, PIGB, ATXN10, FBXO38, ESD, RIOK3, MTFR2, POLR3H, SNRPD1,
DDX21, MYSM1, QRSL1, TXN2, TPRKB, NCR3LG1, TGDS, RMND1, TM7SF3, ZRANB3, GTF2E1, MED4, TMX1, EFTUD2, CTDP1, SELENOI, CDK8, RPS12, MTMR6, XPO4, DCAF1, C18ORF21, TCERG1, PNP, NCOA4,
PCID2, RABL3, PPP4R2, CENPS, RTCB, EAF2, EEF1AKMT1, UBE2NL, ZNF519, NUP98, VAPA, ENOSF1, MMS22L, IL17RA, HIRA, CXorf38, CCAR1, GPATCH4, ZKSCAN4, PRIM1, ATAD1, PDZD8, LRRIQ3, NDC80, AP5M1,
WDR7, STAG1, ANP32E, TYW3, RANBP2, MTR, RAB8A, UTP14C, GALNT1, MIX23, SYNCRIP, PPHLN1, PSMG2, MCM5, LSM6, CFAP92, TET2, NEIL3, EIF3A, ADNP2, METTL17, NAT10, NUCLEOLIN, C1orf162, NOM1,
IDE, GPALPP1, CAPZA1, FAM204A, INTS7, EIF3L, FASTKD2, SACS, NOL8, KIF14, EIF4E, ZNF445, MBD4, CNOT8, GAR1, PPIAL4A, MTM1, ANP32B, CPSF6, TFIP11, AIMP1, OBI1, LRRD1, FUT4, IKBKE-AS1,
EIF3M, MCU, ANKRD10, KPNA3, PPIAL4C, EPX, RRP7A, MAN2B1, ZMYM6, MRPL1, NARS1, NEMF, PBDC1, TRMT10B, SMAD2, EPM2A, ALKBH3, LARP1, MFSD1, COX7B, BRCA1, HAUS1, IRAK1BP1, ARID4A, THOC5,
WDR3, PRRC2C, BIVM-ERCC5, TAS2R4, UBE2L3, COMMD8, APPL1, PTPN2, CLNS1A, TAF1, ASXL2, ZBED4, GUF1, ALG11, VPS36, RBM3, KATNA1, ZC3H13, CCDC174, KCNAB2, MAK, KMT2D, LRPPRC, FGFBP3, BAZ1A,
MLEC, TYMS, NUP42, POLR2B, RNMT, RAD9B, CABIN1, C9orf78, ZNF480, ZRSR2P1, PHF5A, GTF3C6, RPL36AL, ICE1, ARGLU1, VPS13A, MED1, ABCF1, CXXC1, LARS2, RCHY1, TDP1, CNOT2, TRIM21, UCHL5,
CREB5, PRPF38A, UGGT2, ANKHD1, RNASEL, CERS6, TOMM40L, EFCAB5, FANCM, OMG, RNF6, DIAPH2, LATS1, RLIG1, TAF15, GTF3A, PRMT9, SATL1, ATF1, TRMT10A, GTF2H1, MAGOH, UCHL3, HERC3, NAA25,
HERC6, TRIM14, RARS1, ZNF207, WDR82, CYCS, BEX1, METTL14, POM121C, EIF4E2, DDI2, LRRC58, SET, THUMPD1, RBM43, TSN, RAD54L2, LRRC37A, NOP56, ERCC5, COQ3, SACM1L, ZNF24, C1D, PIGW,
PRAM1, NUP160, OMA1, ZNF527, FAM217B, LCLAT1, CDC16, TADA2A, ANKRD17, MMACHC, TMEM216, RBM27, ABHD10, EWSR1, AK2, STK26, NUP43, MGA, SLC18A2, H3-5, RIOK1, ABCE1, TM9SF3, PES1, GCC2,
TPP2, ISG20L2, ZDHHC3, ZNF169, GLMN, SPECC1L, PA2G4, SDAD1, CDC45, MGAM, FBXL3, MARS2, NOL12, THOC2, HBS1L, USP15, WDR12, NIP7, CEP76, NR1I3, PARP2, SLAMF8, CBL, KMT2C, MTO1,
HNRNPCL1, SFI1, THOC1, TMA16, KDM5A, OSBPL8, ABHD16B, SLFN13, RAB27A, PPIG, EIF4B, CNOT9, BORCS7, ADSS2, FIRRM, API5, TRMO, CCL5, RPA2, TRMU, TOR1AIP1, SMC3, RASGRP2, STXBP5, ABRACL,
HNRNPUL2, CMPK1, MLANA, GCA, PRPF38B, SON, NIPBL, DENND1B, SLC10A7, DDX18, CCDC169, TENT5A, GEMIN5, CHAMP1, GPBP1L1, HRH4, TCAIM, QTGAL, INTS6, SLC39A8, NOL6, NAA15, PRG2, ALOX5AP, MMADHC,
UBTF, GHITM, TOMM70, GPR180, FMC1-LUC7L2, FBXO33, UTP20, GGN, TLK1, IGSF10, ANKRD27, SLC25A12, SERPINB8, MIB1, PXK, KIAA1586, MED23, U2SURP, ME2, REST, TRIP12, RBM45, REXO4, CWC25, NOAZFP,
PUM3, P4HB, CLPX, GNL3L, RSBN1, LMAN1, ZNF37A, ANAPC5, NRIP2, CAPRIN1, MLC1, ORC1, HMGB1, HVCN1, INTS13, TAOK3, MAPK1, FBXO7, N4BP2L2, NDC1, EIF4G2, CCDC180, CD302, TSPAN32, CHUK,
RO60, CRKL, TIPRL, TRNT1, PIWIL4, ALB, LBR, MTF1, CCNT1, PPIL2, ZC3HAV1, CCDC88A, TARBP1, AKAP9, NUFIP1, AGPS, HYCC2, KIF20B, CACYBP, RFXAP, TPR, AHI1, BRI3BP, CARNMT1, PIGN,
STK4, ARMH1, RPS18, STT3B, MAD2L1, TOPBP1, NSUN2, CHD4, PIKFYVE, SBNO1, FSTL5, PAPSS1, TFRC, CWF19L1, CEP152, CACNA2D4, ARID1A, DYM, GUCD1, TBC1D29P, TNFRSF8, PROSER1, AARSD1, MTIF2, ANAPC1,
TRAPPC11, DNMT1, RPA4, TXNRD2, TM9SF2, RBX1, ABHD18, OSBPL1A, FBL, NUP54, EIF3K, POLE3, PTPN11, NAA35, TMEM33, ATAD5, UPF3A, SASS6, SEC63, FBXL13, IBTK, PPARGC1B, APOOL, BRCA2, NIPSNAP3A,
CUL4A, IRAK3, APIP, FIP1L1, CAB39, KLHL8, NFX1, RAB3GAP2, UTP3, PPP6R1, DDX6, ZNF830, PDCD11, CTSW, WDR89, DUSP18, CEP192, ARL5A, ARFGAP2, NDUFB3, OSGEP, ARMC8, DCUN1D5, FCGR1A, INTS12,
TTC39C, HNRNPD, TEX30, TMX3, RBFA, CDK12, HNRNPL, HAT1, RILPL2, DACH1, SRSF11, SNRNP40, GIGYF2, PP2D1, ZNF17, ZC3H15, CENPC, PPP1CC, EEF1B2, ECHDC1, ZNF26, SH3BP1, BLOC1S5-TXNDC5, ZNF280C, AKIRIN1,
PNRC2, WDFY4, AZU1, INPP5J, GOPC, WDR33, LMO2, RANBP1, PDE12, CDCA7, SRGN, CYP2C9, POM121, HEATR1, ACTR2, VPS4B, MKI67, POLR3C, HNRNPA1, SHLD2, RRP15, NFXL1, AASDH, DGCR8, IFNGR1,
NOP14, GMEB1, TAF4B, PMCH, PUS7L, TNFSF13B, LNPK, FAM231D, ZNF180, ESCO1, EEF1AKMT2, M6PR, PSME3, TBC1D22A, USP25, ATG3, PABIR2, ETV6, RUVBL2, TFAM, OXNAD1, CLEC4A, STX17, UBA6, GPR85,
LRRC8C, MIER1, IPO5, DNTTIP2, SPATA31G1, POLR1F, SSBP1, PLAC8, MCM6, PLK4, LARS1, TRMT2A, SRPRB, PSMA3, PSTK, POLD3, NXF3, MCAT, ZFR, DDX24, ERP29, PPIL3, CDC40, RTL10, GTSE1,
HCST, PABIR1, UBLCP1, PIAS2, FTCDNL1, RPS6KA1, TEFM, FARSB, DESI1, TEX10, HOXD13, CSNK1G1, PLRG1, PNPT1, AFF2, BCCIP, NRDE2, MPHOSPH6, TIMCC, SLC16A14, CCP110, TUBB, AIF1, TIMM21, ZNF33B,
RFC3, SMAD4, CDC42, ESF1, NUS1, PIK3CD, RIMBP3, ARHGAP11A, XRCC2, CYSLTR1, RALGAPA2, ATP23, UBR2, CD4, GLUD2, TIMM50, GTPBP8, GALNT7, TRIB1, KNL1, PPTC7, UBA5, PDPR, ASF1A, LPCAT2,
ZCCHC8, MPHOSPH10, TARDBP, POLR1B, CFAP210, UBAP2, NOCT, TNKS2, RWDD4, SETDB2, TSPOAP1, OXCT1, TTF2, GRK3, TRMT5, RTTN, ACO2, SUZ12, DYNLT2, PDCD2, ZGRF1, MBP, HERC1, HNRNPF, HNRNPR,
PRPF31, RPS10-NUDT3, KIAA0586, PPA2, SF1, DBR1, GTPBP1, SPN, SF3B5, NDUFA6, RAVER2, EXOSC2, NRIP3, PPP4R3B, CCNA2, PARVG, KCNRG, GFI1, PPIH, ZSCAN5A, RNF220, DCLRE1A, DCAF7, NKRF, RABL2B,
NSD1, SNIP1, PIK3R4, NDFIP2, RNF41, BCL2, GNL3, EPRS1, CS, DDX50, TMC8, MFNG, CPD, ANKRD18A, RNASET2, RPIA, CIDEB, DNAAF10, WDR43, CHCHD3, BAG1, GNL2, EIF5B, AZI2, CDKL4,
C3AR1, ENTPD1, GRPEL1, SHQ1, NUP107, IL18R1, SMC5, SLC14A2, PPP2R2D, PTPRCAP, CHD1L, TMX4, SPIN4, SAMD10, BPNT1, PER2, SUPT16H, SPCS3, FAM78A, GIT2, NPM3, DEK, RBM28, PHF14, TMPO,
TRERF1, MAGEB2, ZC3H12D, CNOT1, H2AZ2, MSL2, LYZ, ENO1, MRRF, HDAC1, BNIP2, ZBTB14, NGDN, HSPE1-MOB4, SFXN2, TLR2, NDUFV2, SORD, ARMCX5, PAICS, HNRNPDL, NOLC1, RPL34, ADH1B, CCT7,
CD247, PPP3R1, KIF11, UPRT, ZDHHC6, PCNX1, ALG10B, LSM12, GRK2, EEF1E1, WDHD1, IRGM, FNBP1, ARPC2, ZNF557, VWA8, GGA1, F5, SMIM8, H2AZ1, LRRC34, PEDS1-UBE2V1, GPATCH11, SIDT1, AGO3,
GSTCD, NAA50, HGF, PPP1R12A, EYA3, PIAS1, MYO1F, PRDM10, SSRP1, LGALS9, MMAA, SMG1, HNRNPA1L2, CHSY1, THEM4, ENOPH1, SMG7, NKAPD1, STK38L, SLC71A2, GPN1, METAP2, POGK, CWC15, PCMT1,
RNASEH2B, SFT2D1, ZNF700, TAF5, CCDC169-SOHLH2, CARS2, G3BP1, GMCL1, LYSMD2, MRPL35, HELZ, DDX17, PP13439, ARHGEF7, LRTM3, FBXW7, PFDN1, TIPE2, FBXO30, STAG2, ARHGEF6, GJA3, PITHD1, RMI1, CWF19L2,
KCNG2, ZNF770, BLTP2, TOMM20, DCAF12, CENPU, FUBP1, ALS2, SNAPC5, ZBTB35, LRIT3, LUC7L2, MYB, LYAR, ZCCHC7, TMEM123, CCDC59, BUD13, ATP8B4, CENPQ, APTX, SPDYE1, BIRC6, ABITRAM, CYB5R4,
RBMX, SYCP2L, RNGTT, MDN1, NUP210, TPM3, CCT5, HIF1AN, RGS19, ZNF460, MT1X, CD33, STEEP1, ZNF641, GPR22, ANKRD22, SCMH1, DKC1, MIA3, GPR83, SLC25A17, SMARCA5

Low expression (2078):
GJC2, ZNF836, PCSK4, SRCIN1, KCTD17, ZFHX4, ZNF493, TMEM185B, GNE, FXR2, GSTA4, CHST15, PLD2, DOCK1, RUSC2, PPIC, ZFP90, KIF16B, AKR1B1, VWA7, VWA1, THNSL1, PCDHGA1, TNFRSF25, PAWR,
SPIRE2, CERS4, HDAC11, ZNF703, ZNF57, ARHGAP21, TMEM132A, MATN2, ACAA2, PLA2G4C, LSR, PMEPA1, PPDPF, LIMS2, NEURL1B, ZNF532, UBB, SEZ6L2, RPP14, TRPM4, MAPK8IP2, MYCL, GPAT4, KRABD3, MST1R,
CDC14B, EFEMP1, EFEMP2, KLHL29, ICAM5, IQSEC1, MMRN2, ZC2HC1C, PRSS23, BOLA1, RASIP1, ARHGEF28, MPP2, TMC4, WWC3, SHF, ATP8B2, TRIM47, TBC1D8B, ZNF354A, SYNGR3, ZNF320, ZNF555, FGFR3, ZNF232,
TGFB2, MTERF2, CCDC85C, MID1, PLXNB3, ZNF44, ARHGAP32, CRMP1, AFAP1, AIF1L, P4HA2, ZNF816, SYNJ2BP, PDLIM1, ZDHHC8, PSD3, C3orf52, ERV3-1, KALRN, EXO5, H1-0, SEMA6B, ARHGEF4, ZNF14, C19orf73,
ZNF322, CCDC144A, ZNF845, ZNF432, MIER2, LCMT2, DMPK, RTKN, PLEKHA7, LCTL, MAPDA, ADGRB2, SASH1, SOCS3, PMP22, UBBP4, SLC41A1, FBXO24, SPATA25, ZNF440, L3MBTL1, ZNF608, SLC2A6, YPEL3, WDR97,
PRRT1, EPB41L2, ZNF765, ATP2C2, DMWD, AK1, CASKIN2, SPATA24, MYO15B, IL17RC, GAMT, CPNE3, BAIAP2, ZNF117, MLLT10, DNAJC1, GRINA, RNF170, ZNF808, GDPD3, AGAP1, ADCY6, ZGLP1, SLC25A35, EPB41L1,
CDC42BPB, SNX15, ZFYVE1, WDR45, PPM1N, YPEL5, TM2D2, SNX19, GNA12, PUF60, MAP3K10, PPARD, CACFD1, TEAD1, TAS1R3, BAG3, CDKN1A, ITGA3, ARHGEF3, PLOD2, TCAF1, MYO1D, MTCL1, ZFP69B, FSBP,
SLC30A4, GNRH1, RHPN2, PRDX2, ZNF250, ABCB6, MVB12A, TSEN34, UAP1L1, MARK4, SOX15, FKBP9, TP53, ABHD8, ZNF514, NRBP2, TP53INP1, NLRP1, SIX5, SMAD6, CYB5D2, MYRF, CRAT, EPN1, TMEM150A,
CCM2, CLDN4, MFGE8, COQ6, TBC1D17, SHARPIN, RGS12, YWHAZ, CD276, GABARAP, PTCD2, PLD3, SLC44A2, ARHGEF12, PRX, LGMN, LGALS3BP, ANXA2, SEC61A2, RAI14, SORBS3, IRF2BPL, OAT, PCOLCE, ZFYVE16,
KIAA0513, RWDD2A, MTFR1, SREBF1, TUBG2, SNN, ID3, RB1CC1, SORBS1, GLIS2, ADAM11, DLG4, CACNB1, KIF1C, ZFTRAF1, SNORC, ZNF841, FBF1, SUOX, DOCK9, MTCH1, RGS3, PPP2R5B, LYG1, C16orf95,
DDHD2, PTPRU, CCDC28B, MNT, TMEM263, ECE1, RDH11, ATG12, DUSP1, SLC25A23, PELI3, CDC25C, PLEKHH3, TMEM116, LSS, TCEAL4, CRELD1, GDI1, COL4A2, SEMA6C, C17orf107, FADS3, SERTAD3, AMT, DOK4,
VPS9D1, DERL2, MVD, CSF1, FHIP2B, CADM4, PLCD3, COG4, ARTN, PLTP, GAS2L3, CDC42EP1, MEIS1, HFE, KCTD16, KCTD14, NTN4, ZC3H12C, EXT1, MAOA, FAM111B, KIAA1217, CCDC183, LIMCH1, PCDHGA6,
KRTCAP3, CPA4, BAIAP2L2, HOOK1, RNASE10, KLF2, SALL2, ULK2, DNAH10, STON2, RND3, STAB1, KRT15, CSPG4, PDGFRB, CDH2, NPAS2, CIMIP2A, BCAS1, GALNT18, SYTL4, CIB2, FAM114A1, PPP1R36, APLP1,
WNT5A, BMERB1, ZNF93, AXIN2, STAP2, TENM3, TCEAL3, TCEAL1, SP6, ZFAND4, MFAP3L, ZNF615, PATJ, SLC23A1, NAGS, ARHGAP39, DDR1, PTGES3L, REPS2, AP1M2, CPT1C, TTC39B, WFS1, C1orf116, EGFL7,
TYW2, H2AC14, C14orf132, CHRNE, ADAMTS7, NUAK1, CSRP2, ABCC3, PLEKHG6, COL4A5, GJA1, SCARA3, LIPE, TLE2, PCDHB13, PTP4A3, TMCO4, DTX3, ADGRG1, MYH14, ZNF20, PRRT2, C1QL1, GLI3, SOCS1,
AMOT, LAMA3, C11orf71, PPP2R2C, MYEOV, VASN, HR, NEURL2, ABCC11, LPIN3, GTF2IRD1, GPX8, USP2, ZNF625-ZNF20, C6orf132, FLOT1, CEMP1, USP35, TMEM8B, CCDC127, DYNLT3, SPSB3, DEF8, ENO3, HLA-A,
NSMCE3, CASTOR2, CIC, SERPINE1, KAZN, FEM1C, ARHGEF10, LLGL1, GSDMB, PPP1R3F, TSSK6, PALS1, CNIH2, FNIP1, SNX22, UNC45A, HOOK3, ZNF611, HSD17B8, PRDX5, RRAGA, RAB40B, RAB2A, PLCD1, VPS37A,
ATP6V1D, CAMK2D, CFAP57, NT5DC2, NT5C3B, MST1, RNF103, HYAL2, BTBD2, TNXB, VEGFB, RHOB, SYNE4, TUSC3, C3orf18, FBXO31, FBLIM1, ITGAE, PFKM, SYNPO, CTNNA1, NECTIN2, PHF13, HSPG2, ANO8,
CSTB, PPOX, TEKTIP1, UBE2D2, DVL3, SRPK3, CCS, IL6ST, ITGB5, KCTD21, NEDD4L, NOTCH4, CTTN, DHTKD1, ZSWIM4, MIB2, PTK2, SNTA1, TSPAN9, FOXP3, SAMD4A, PINK1, ZNF302, CEMIP, MOSPD3,
CHST14, ENTREP3, RILP, SMPD3, RNF19A, OAZ3, ZNF785, UBE2F, SCRIB, LINC01547, SLC12A4, ZC3H3, CDC42EP2, SLC43A2, TAGLN, GSTZ1, LCAT, RNFT2, PTPRK, GTF2E2, MYO1C, MC1R, KLHL27, MAPK3, TBC1D3C,
EMC6, MAMDC4, GRK5, SUSD2, GPR137C, PACS1, DVL2, RNASEK-C17orf49, PDK2, FBXO15, DKK1, DAGLA, TMEM253, TSPAN15, RIMKLA, STRA6, SCNN1A, GLB1L2, ARHGEF37, TEAD2, ZNF595, TTC12, ZNF85, NFATC4, CYP26B1,
COL17A1, AFAP1L1, FAM20C, F2RL1, LARGE1, CAMK2B, JAK3, S100A14, DKK3, ESRP1, PHLDA3, KCNK7, KCNK1, ODAD3, GULP1, SPTBN4, METTL27, MBOAT2, WFIKKN1, MPZL2, ONECUT2, TMEM51, BATF2, CHRM3, RNF224,
ZNF738, PDGFB, SPTLC3, PLEKHH2, EVC, SGSH, VPS37D, THY1, MMP17, MMP11, EGLN3, PARD3B, UCHL1, KIF17, CTDSPL, CCR10, RCN3, PROM2, ZNF160, ANK3, RPP25, EPHB3, MPP3, CORO2B, TMC7,
MLF1, CLCN4, SLC37A3, DAAM2, NUDT12, CCDC144NL, ETNK2, GFPT2, CNFN, SLC26A11, H2BC6, ARHGEF10L, FBLN2, ZNF234, PLEKHB1, MFAP2, XKR8, TFPI2, PAX8, IL17RD, GJB2, BACE2, CATSPERQ, PCDHB2, SYBU,
FAM24B, TRO, VWA5B2, TP73, MAP9, CDH3, NUAK2, NELL2, LDHD, SIX1, PTGDR2, NIPA1, ACP5, HAPLN3, ZNF256, C1QTNF1, CCDC120, EXOC3L1, NYNRIN, SAMD14, HID1, RTL8B, SLC49A3, TSPAN1, ASB9,
ZNF606, NEBL, ZNF585A, SLC2A8, DPP4, DUSP8, CLDN11, SNX24, ZNF28, RMDN2, GABRE, SAT2, EPN2, CCDC102A, ARHGAP12, ST6GALNAC6, FAIM, RAP1GAP, NRSN2, SCNN1D, APBA3, CHMP7, LMNTD2, HOMER2, PNPLA8,
EEIG1, TMEM256, AAMDC, ARHGAP29, RFNG, MAP3K6, CHMP1A, FLCN, FAM3A, GPX2, STARD10, OPTN, RAB18, THAP8, GIPC1, ZFYVE26, SMARCA1, FHL2, NR2F6, ADPRHL1, ADSS1, TRIM74, SPEG, COBLL1, NRP2,
GRHL1, CEP70, SLC67A1, TUBB2A, SPG7, PSMB6, OXLD1, CROCC, GUK1, DNAJB5, FBXL6, TRPV1, TRIM23, GPT, SLC12A7, EHD2, TNS1, BNIP3L, GLB1L, SLC66A1, SNTB2, NUMBL, BBC3, GAA, DUSP3,
GPAA1, ZNF701, SCAMP4, MTSS1, ZFYVE21, LAMB2, NECAB3, CFAP251, BLVRB, ANKRD11, SPSB1, MYBL1, SERINC5, ZFPL1, COMMD5, H2AC19, BAIAP2L1, FUT8, EMP2, ZNF219, PALLD, ARHGEF25, ALPK3, C5orf24, DIP2C,
COL6A1, IL11, FBH1, CORO1B, CUEDC1, OTUD1, MORC4, AJM1, TESK1, MAML2, TCP11L2, PSAP, KLHL3, ZNF600, H3C12, KCTD11, CD109, WASHC5, TGM2, MYOF, SERTAD1, EXD3, ID1, AIFM2, CLIP4,
HIP1, PEA15, FAM53A, CLIC4, MSRB2, ZNF513, MINK1, GPR137, ALKBH7, ALKBH1, FAAP20, MAN1A1, JOSD2, TLE1, ATP1A3, OSBP2, TTC39A, KLHL22, MYORG, BTG2, NAGK, GOLGA7, FAM131A, BRI3, MYPOP,
HSD3B7, TAX1BP3, SH3PXD2B, AMDHD2, SIPA1L1, APPL2, SUSD6, SLC35D2, H4C15, CPEB1, TMEM200B, LRRC24, FKBP1B, WNT4, ANKS1B, TC2N, CFAP20DC, AMN, TMEM178B, MUC4, P2RX6, PKIA, TLCD5, PCDHGA4, SCML1,
CNKSR3, PDE2A, PALM, PRSS8, KCNMA1, RBFOX3, SRRM3, EBF4, DACT3, SSUH2, AURKC, GNG7, ROR2, ROR1, MGAT5B, ARMH4, ARMCX2, TRPM6, SLC8A1, KCNH2, CBR3, GPRC5C, NKPD1, DNAH6, LMCD1,
LOXL1, HRK, PPP4R4, SLC2A10, PLAAT3, CAP2, DIO2, NMNAT2, MISP, SNPH, FAM184A, SSTR2, SPOCD1, COL16A1, BGLAP, CCDC148, ACCS, GSTM3, PNMA2, POPDC1, LIPH, CLTRN, ADAMTS4, CILP2, RNF217,
MYO7A, RASL10A, MALL, ZNF284, SLC22A17, NKX3-1, FEZ1, ACTL10, CAPN12, SVEP1, PLCB4, C1QL4, SEMA3E, PTPRN2, ADPRH, LRRC73, PXDC1, CCDC40, HSPA12A, ZNF441, RAB36, ZNF724, ANO7, SLC2A4, PCDHGA9,
PDE4C, ARC, TRIP10, IL21R, CNN3, CPPED1, MOCS1, VIPAS39, SPATC1L, ELMO2, HELZ2, REC8, CCNL2, KIN, SWI5, RTL8C, MAP4K3, TMEM25, EGFR, SCRN1, CRK, SLC46A1, HSPA12B, ADAM19, REEP4,
CSNK1G3, COMMD4, ZCCHC14, DHX29, NFKB2, KREMEN1, RAB3IL1, PBX1, CREB3L4, ARL4C, PCGF2, SLC27A1, IQSEC2, RARG, BRICD5, RCOR2, PXN, HMGCL, PARVA, MAST4, NAV2, RHCE, ZNF695, H2BC15, CCDC9,
OVCA2, SRR, ZNF517, ZNF594, TUBB6, EPHB2, RIPOR1, PIGZ, ZNF34, FLYWCH2, ZNF354B, ACBD7, RRAS, TAP2, DYNLT1, TUBB2B, HABP4, GPR157, TMEM9, ZNF436, ZNF821, SNW1, NIBAN2, RDH5, ZNF253,
EEF1D, SKP1, VPS28, FCGRT, DEDD, ZNF468, RIBC1, ZGPAT, SERF1A, STARD13, CHN2, SH3BP4, PLEKHA4, HBP1, ACER2, SLC4A2, CA11, PLEKHA5, TPCN1, SARAF, MMP24, CKAP4, SELENOW, NHSL3, IAH1,
DNAJB2, GAS2L1, INCA1, CSNK1E, MRAS, ENY2, STXBP1, MEAK7, SERF1B, POFUT3, MYL9, HLA-F, CYB5R1, FKBP10, PPP4R1L, H2AC13, OCEL1, GNG12, TNKS, CYSRT1, MAF1, GOLGA6L9, ST6GALNAC4, CHRNA10, MAPK7,
TMEM134, PROB1, AFF4, UBE2B, TBC1D16, ZNF77, NKAIN1, ADAM12, SHANK2, TSPAN11, RAPGEF5, LDLRAD2, EEF1A2, SCN1B, B4GALNT4, SLC4A4, SAMD5, MDGA1, PLLP, CPVL, EFHD1, ZNF141, SPATA6, ZSCAN18, KLF8,
EVA1A, DLL1, ADORA1, EDN1, PHLDA2, ABCG1, CTF1, PALM3, ERFE, APBA2, LAD1, AK8, JPH4, RADIL, KCNH3, TMEM45B, ZNF829, ENHO, MSANTD1, ADAM21, ANGPTL4, MMP19, ZFP37, SLC25A27, ZNF321P,
ADAMTS12, MARVELD3, SMCO3, STEAP1, ZNF879, LGALS4, NMNAT3, LCN12, SH3RF2, TUB, FSCN3, PLPP2, SLC2A12, RGL3, ARPIN, ARHGEF16, SLC39A5, RIPOR3, ZNF467, PCDHB5, SYDE1, DHDH, PRICKLE2, CELF5, XAF1,
ZNF491, ADAMTS9, RENBP, NECAB1, NYAP1, RASL10B, SOX9, LURAP1L, PRTFDC1, ZNF287, RAB41, GGTLC3, COX6B2, GRB7, MSX1, PDE1C, ZFP3, LRRC3, CYP2S1, SAMD12, SAMD11, UBE2E2, SYT12, PRDM6, LMTK1,
KIF5A, ZIC2, NFASC, YPEL4, ZNF726, TRIM3, STK38, FZD2, NEK9, ERGIC1, SAMD8, PLXNB2, PCCA, FAM222B, LZTS2, C8orf58, ABCA5, HIVEP1, C8orf76, H2AC18, FBXL8, TRAF4, MBNL2, TBC1D3B, LZTS3,
TTYH3, MAP1LC3B, ZXDA, ZNF222, DLST, H2BC17, ZBTB47, ZBTB4, TACC2, PTCH1, ADAMTS13, CTNS, LTBP3, KLHL25, SPATA2L, CUL7, PEX6, TUBB3, CAMLG, PHYH, RAP1GAP2, TBC1D3F, WBP1, NATD1, SH3GLB2,
FKBPL, ULK1, NTAQ1, ASAP2, TMEM81, BCAR1, TMEM219, SIAH1, SLC10A5, CALD1, MRTFB, HGSNAT, SWT1, ZNF707, RTN2, SLC49A4, LHFPL2, ADCK2, RHOC, PRKCH, ZNF554, HIVEP3, PLEKHG2, HYKK, ARPC1A,
SLC52A2, NEO1, DCAF5, ASAP3, CRISPLD2, HDAC7, PITRM1, FUCA1, PAK6, ACOT1, LIN7B, TOP6BL, PACS2, TCTN1, SMURF1, ZNF395, CTSV, KCNAB3, SLC29A4, GMEB2, IRAK2, SLC35F6, ACBD5, NOL4L, SERPINH1,
ITGB4, SPTLC2, GPRIN1, ZDHHC9, ZNF623, IFIT5, FERMT2, TXNDC15, MGLL, BMP7, C1orf122, ITPRIPL2, PCED1A, PAFAH2, CYSTM1, EFNA4, ZNF525, S100A16, ABHD4, GSDME, STAM, ASTN2, PLA2G15, USP3, CAPN5,
FAM161B, PPP2R3A, HSF1, ROMO1, MIMS2, BIN1, ERBB2, IQCN, MTX3, TOM1L1, HEXB, LPAR1, VMO1, THRB, CDH23, ADGRD1, SCUBE2, SRSF12, ABCB1, SPEF1, MAP6, SFRP1, THBD, ARHGAP42, SLC6A16,
RIMS2, LCN2, AQP6, HSD17B14, PLBD1, ACOX2, PRKG1, MGAT3, ZNF66, GALNT16, FOXO6, PRCD, NLRP2, CRYBG2, SGK2, TFCP2L1, MAFA, HOXB3, NPB, STEAP2, HES2, DPYSL4, NPTX1, MYO1A, BMP4,
SLC44A3, LRRC61, LARP6, CDKN1C, COPZ2, ZNF347, MCOLN3, ACVRL1, PSCA, KCNE5, RAB25, INA, H3C13, ZNF239, C19orf33, PNCK, CNN1, COL8A2, COL8A1, STEAP1B, ZNF717, SLC16A8, CACNA1A, PID1, ADTRP,
LAMC3, PDLIM3, ZDHHC1, PCDHB3, CX3CL1, HEATR4, PKDCC, RYR1, EDA, SMPDL3A, RHBDL2, TMEM59L, ACHE, SLC16A5, MLPH, AXDND1, TBX3, WIPF3, CNTN1, CDKL2, FBXO27, LAMA1, ANO1, MYZAP, HTRA3,
TNNC2, RIPK4, BEND7, HK1, SHROOM3, FRS3, PPFIA4, ZNF425, MINDY3, EML1, ARID5B, DNAJC15, CEMIP2, C22orf46P, MIR1915HG, MTA3, ZNF699, MED9, SACK1D, MET, ADCK5, ALDH6A1, ALDH4A1, AKT1S1, FAM89B,
SPRY4, MFN1, FBXO46, BCL9, MAP1LC3B2, MAGED2, H2BC7, AASS, PPL, DIRAS1, MED11, PROSER2, CSAD, TRIM16, ACO1, PTOV1, WDR13, LAPTM4B, PPP2R3B, H4C14, TRAM2, THSD4, FAM53C, AP3S2, ZNF341,
ITGB1BP2, P2RX5-TAX1BP3, CIBAR1, RAPH1, ANKRA2, BORCS6, R3HDM4, MCAM, AP2A1, NTAN1, ZBTB42, FAM169A, TBC1D12, ZNF319, C8orf82, SORT1, NDUFS8, CTSH, MYO10, HSPA1B, PGGHG, EPHA2, SPAG7, WWTR1, H2BC21,
PLOD1, CAMK2N1, TPST2, NBPF15, SMAD5, B4GALT7, CKB, FARP1, PLEKHG5, PIM1, RIN2, DHRS12, MIEF2, FDX2, TOM1L2, YTHDF3, TMEM86A, FASTK, GLI4, ZFP69, CD9, MARCHF2, MICALL2, MAP1B, CUL4B,
LRRC42, TRIM32, WRAP53, SNX29, PHPT1, RRAS2, PHLDB3, SOWAHC, LIME1, ENTPD4, SEC14L2, MPRIP, PODNL1, HSPA1A, TFE3, MASTL, FBXO44, ISYNA1, TNS3, C5orf15, CRIP2, GGT7, USP27X, CHIC1, PLK3,
QNG1, PRXL2A, MTMR11, HOOK2, EVA1B, ZNF100, ZNF579, PTGES, SPDYA, PC, RABAC1, SCYL1, LETM2, FGGY, PTMS, FAM120C, FCHO2, ELMO3, ATRAID, DLK2, ARSK, IRF9, ZNF426, LRRC8E, OTUB2,
SKIDA1, GPR176, COL27A1, NBL1, GCNT4, DLEC1, ALPL, SYT5, PDE11A, ADCY10, HS6ST2, ITGA11, AADAT, C8orf88, PPP1R14C, SEC14L5, ATRNL1, LRRN2, WNT7B, PHETA2, ZNF788P, EVA1C, KCNS3, NACAD, TMEM74B,
KEL, CYP46A1, KCNC3, RASGEF1A, KANK3, CDC50B, TSPEAR-AS2, POU3F2, PAPPA, ARMCX1, MT1F, FGF13, ANKRD1, SYTL5, SLC67A1-AS, FRMPD3, USH2A, SHBG, ZC3HAV1L, SPIN3, KIF1A, LOXL4, VIPR1, MAFB, RYR2,
ZNF32, SDK1, SDK2, MRC1, B3GNT7, B3GNT3, SLC44A4, TMEM121, FAM106A, DTNA, ZNF610, SLC5A11, H2BC9, LINC01619, TNFSF12, WNK2, SNX7, PAX9, LMO3, SHC2, SH2D6, RRAD, NOD2, BICC1, HES4,
TINAGL1, CPNE8, MAGEA3, MAGEA6, A4GALT, INHBB, PNMA8A, COL4A6, SIX2, HNF4G, PTPRR, SECTM1, CACNA1G, CHRD, ULBP2, S1PR1, RERG, DTX1, BRSK2, CFAP43, ZNF860, ARMC12, PACSIN1, ZNF681, NGEF,
RASD2, KRT81, HEY2, HOXC13, PDE10A, PRKAA2, A1BG, VXN, UBL7, CALCOCO1, AKAP17A, DENND2B, CLK3, ZNF607, MECOM, TIPARP, PPP2CB, NINJ1, BRF2, CPLANE1, KIF7, HS1BP3, SGSM2, LYPLA2, ZNF771,
DAPK1, BTN2A2, AP2S1, RSU1, TMEM64, TIAM1, TMBIM1, PAPSS2, CCDC92, ALS2CL, TRIM8, NOL3, SULT1A1, TMEM63B, IER5L, GALNT2, POLB, SCAND1, RMDN1, TGFB1I1, CLMN, NDUFB7, SELENOM, TBC1D8, MXRA8,
KIF1B, FRMD6, TRIM73, TBC1D25, FBXW10B, TRIM7, RBFOX2, PLPP5, ZFP36L1, ANKRD13B, CENPT, EHD4, VTI1B, TRIM17, FAM50A, ARMC1, TSLIG3C, ATG9A, BMP1, ZNF500, PERP, SYNM, SMARCD3, MTCL2, KLHL17,
PSMD5, FSCN1, RECQL4, ATG101, HAGH, RRM2B, NXN, RNASEK, ZMYND8, BCL2L1, KLC2, CHPF, HSD11B1L, FUCA2, ARIH2OS, ATG4D, RECQL5, ZNF385A, DNAJC28, CDHR2, H1-2, ZNF91, ZC3H18, MFSD11, PFKFB2,
HDHD3, PPP1R13L, CLDN23, STAU1, TRPS1, FAM167A, KANK2, KIFC2, SERINC2, SEMA4G, ARPIN-AP3S2, TPM1, GAB1, MBD5, TIGD2, RASA1, C1orf159, PTPRS, ABHD6, SLC39A9, ZNF444, NHERF2, NGRN, TNK1, ITGA1,
YAE1, ZBTB22, B3GAT3, ABCA1, MYO1E, CCDC106, AOPEP, TMEM107, ZMIZ2, ATN1, POLD4, FLYWCH1, ZBTB38, AP2A2, PRPSAP1, STOML1, ZNF112, SHANK1, WNT10A, MGP, ESPNL, C11orf42, ABLIM2, FLRT3, LYPD1,
H1-3, LHX2, NTN3, GDPD2, ACSBG2, GADD45G, LRRC15, RHBDL3, KLK14, SNCG, PCDH10, PCDH18, KCNN1, SORCS2, MUC13, CDH11, CDH13, CREG2, CALB2, TMEM204, RTBDN, EREG, FOXH1, ELN, MAPK10,
PRRX1, JPH2, FSTL4, IGSF11, ZNF69, SCAND3, GALNT13, FAM182B, MMP16, DNAH5, NPC1L1, STK32B, IGFN1, SPDEF, TENM2, NRXN3, ATOH8, FAXC, KCNIP3, C9orf152, B3GALNT1, ABCG4, SUSD4, ZBED10P, MID2,
KSR2, CACNA1H, CACNA1D, NUP210L, DCDC1, DDO, FAM241B, PCDHB4, GFRA1, GFRA3, IL22RA1, DNER, SLC5A2, MYO7B, SMOC1, ATP6V1B1, ANOS1, CLDN9, CLDN6, TRIM67, SERTAD4, KCNG1, ZFP2, DMKN, PNPLA3,
LRRN4CL, LARGE2, RGMA, RCAN2, RELN, KIF26A, COL1A1, ZBTB25, ANAPC11, SAMD4B, RHBDF1, CARMIL1, BOD1, TRAPPC1, SNX16, OXCT2, TPST1, CSTF2T, METTL9, SIAE, UPP1, FBLN1, NFKBIZ, PTPN21, SNX2,
TPM4, MYO6, SLC20A2, PITPNC1, PFKFB4, SEC14L1, COL7A1, FRMD3, NMT2, ZNF512B, RBM12B-AS1, PHF23, GPKOW, TLE6, NET1, NSMCE2, PACSIN3, FKBP8, TIGD5, LEMD2, ARL3, SH2B2, ATP6V0E2, UQCRQ, RAB11FIP5,
NDUFA11, PHETA1, ASPHD1, CNNM2, EPHX2, ADGRL1, TMUB1, ADORA2B, B3GNT9, ALKBH6, HMG20B, ABCD4, OSBPL10, TTC9C, BCAM, LRATD2, AP2M1, RPL8, CREM, BCL3, BMPR2, TTC7B, SLC25A11, RAB13, PCDHGC3,
SERPINB6, ATP9A, CTSB, CAVIN1, SLC26A6, SCAMP1, ZBTB8A, PLS3, SLC25A42, MELTF, SDC3, TSR3, ZFAND3, XYLT2, ASAP1, ZSCAN2, TMEM184A, HEY1, KIAA1191, SIN3B, IFT43, RHBDF2, ACTMAP, FAM171A2, CBARP,
ACADVL, FRK, NOTCH3, SRC, FLNC, MCMDC2, TUFT1, AGFG2, CCDC24, NCKAP1, CTC1, CFAP418, PDE8A, LRRC14, SGTB, FERMT1, SAMD1, SMARCAL1, SSC4D, NACC2, HINT2, AKAP12, MAMSTR, KDELR1, SMPD1,
PBK, C1orf56, CTSL, LYSMD4, SLC23A3, DMD, THAP3, ALDH1A3, SLC39A1, GPR108, SLC66A3, CACNB3, UBTD1, GGCX, AGPAT4, TMEM38A, ADAM9, PYCR3, RILPL1, NCOA3, ACOT2, GINS4, XTBD1, TMEM79, SH3D19,
INF2, TSEN54, GABBR1, TBX6, DPYSL2, HRAS, EPOP, DGAT1, PAQR7, ACSS2, PTPN23, CADM1, ELOC, SEMA4B, EPCAM, KIRREL1, PNMA1, EEF1AKMT3, KRABD2, GPR39, SNX25, ZBTB7C, ZNF418, LYPD5, RGS9,
H1-5, MTRNR2L1, PLAC9, DLX3, KLC3, TG, ENTPD8, INHA, ZNF625, ZNF626, SALL4, NAALADL1, GUCY1B1, PHYHIP, RNLS, EFCAB6, CCN3, SYPL2, AKR1B10, MAGEA2B, PHOSPHO1, HCAR2, HCAR1, NAP1L2, SCN3A,
EPN3, RTN4RL1, SLC34A3, NCKAP5, NUP62CL, PITX2, PSD2, FXYD6, CYGB, ZNF486, HOXB7, HOXB4, SCIN, ZNF563, VEGFC, DNAH2, RBPMS2, ERC2, SLC44A5, NUDT11, SFTPB, ADAMTSL1, ARSJ, LYNX1, MIR9-1HG,
GFAP, TNFSF15, TMEM151A, SLC35G5, MAGEA2, PRELP, LYPD6B, CELF4, ACTG2, SACK1A, COLEC11, ADAMTS2, ZNF501, CCDC110, CLDN3, FIGN, IL7, SH3TC2, CDK5R2, CPAMD8, GLI2, BEST4, GYG2, SYT13, SYT17,
GSTT1, GPR37L1, BDKRB2, C1ORF134, DUSP9, EFNB3, TNFRSF11B, GBP5, TSPYL5, DENND2A, ZNF521, FAM110C, FSD1, CPZ, USP9Y, RECK, MPV17L, SH3YL1, CCDC152, PGAP4, MXD3, SH3TC1, AHSA1, TICAM1, SNX33,
IFT140, ZNF561-AS1, FMN1
